Curated Gene Ontology annotations of one organism
Evidence codes: ISS sequence or structural similarity

mitochondrial inner membrane (cellular component, GO:0005743)
- MT-CYB (Cytochrome b): located in, ISS

Organism: Sanzinia madagascariensis
